Organism: Saccharomyces cerevisiae S288C
Source: Gene Ontology annotations
Aspect: biological process
Evidence codes: IEA electronic annotation; IGI genetic interaction; IMP mutant phenotype

Genes annotated directly (1):
- CRZ1 (DNA-binding transcription factor CRZ1): involved in, IMP PMID:11523797; IGI with CNB1 PMID:9407035; IMP PMID:9407035; IMP PMID:9407036; 1 more

GO term: cellular response to calcium ion
Any process that results in a change in state or activity of a cell (in terms of movement, secretion, enzyme production, gene expression, etc.) as a result of a calcium ion stimulus.
Identifier: GO:0071277
Synonyms: cellular response to Ca2+ ion
Parent terms: is a response to calcium ion; is a cellular response to metal ion
